Transcription factor: ZNF75A (zinc finger protein 75A)
Species: Homo sapiens
Database: ChEA3 tissue library, lung
Content: genes co-expressed with the factor in samples of this tissue

Co-expressed genes (300):
SCAND3, CSKMT, TAF1D, ADCY9, RABGGTB, HES7, NDUFS7, SNHG32, EIF4A2, NPM1P14, TMEM107, RP11-701H24.9, C19orf48P, FCGR2A, TRO, TMC5, GNL3, SETP5, CDC5L, CCAR1, CTC1, RPL21, FSD2, RBMX, NOP56,
RPL23A, BLTP3A, UBAP2, TEX101, DPP9, MAPK9, CTD-2192J16.24, ZNF638, RANBP1, HINT3, WDR74, SPPL2B, RP11-51L5.7, RSL24D1P1, DBP, CCNL1, SIAE, DKC1, MAGED4, PNRC2P1, UST, PHB2, SPMIP8, U91328.2, SLC9A5,
RP1-232L22__B.1, ATP5MK, DDX39B, WBP1, PROCA1, NOP58, H4C11, RP11-195F19.5, H2AC8, NDUFB1, BMPR1AP2, IL6STP1, AC004980.7, RP11-1223D19.2, RACK1, H2BC6, LPAR4, H2AC12, KB-67B5.12, RP1-317E23.6, H4C2, RP11-540D14.8, SHF, CYP2T3P, H4C15,
RPL32, RPL17, RP11-729L2.2, YES1P1, CRYBA1, ZNF324B, AD000671.6, EMC3-AS1, EXOSC6, RP11-849F2.10, PGPEP1, MICA, ZNF277, ZNF3, SLC25A48, RP5-947P14.2, CDKL1, RP11-345J4.3, H1-9P, H3C6, TTI2, HBZ, MCCD1, H2BP2, OSBPL10,
THAP12P7, GGTLC2, ALG14, RP5-877J2.1, INTS6, FZD4, AC004386.4, CELF5, AC104389.1, GCM1, RP11-293F5.8, RP1-261G23.4, ELOA3BP, RXFP4, ZNF66, ARIH1, TSPAN10, H2BC3, RP11-514O12.4, FABP5P11, ABCB5, H2BC10, H4C9, BLZF2P, S1PR3,
LRP2, RP11-40B20.1, CCL16, RP11-480G7.2, GTF2IRD2, SACK1A, YPEL4, CTD-2224J9.7, RP11-51L5.5, C14orf132, FAM76A, HOXB4, DUSP15, RP11-399E6.2, GNPTAB, ADRB1, RP11-344N17.6, C12orf57, RPS8, RP5-892F13.2, ELOBP4, OAZ3, KCNAB1, NANOS1, H4C1,
PBX2P1, C5orf63, YEATS2, AF013593.1, H3C12, SKA2P1, ING1, TLCD2, RP11-65J3.6, SBNO1, MTCO3P43, ZFR2, RPSAP10, RPSAP57, RP11-203L2.3, PANK2, H2AC4, OPRK1, PTCH2, RFESD, ST8SIA1, RP1-47A17.1, RP11-589M4.4, ABC13-47656900H15.1, IL1RAPL1,
FKRP, SLC31A1P1, EIF4E2P1, NUGGC, LASP1NB, SERAC1, SFI1, RP11-628J14.1, MARK3P1, RP11-566F5.2, CICP22, RP11-680G24.1, MSMP, WDR31, RP11-584P21.4, RP11-432B6.1, CH17-262O2.2, AC010646.3, YIPF4, RP11-385M4.3, H3C13, XYLT2, RP11-510I21.1, PDLIM2, ZNF540,
TRIM13, RP11-311B14.1, BCRP7, RTCA, RP11-505K9.3, HCRTR1, AC124914.3, PKMP3, MARCKSL1P2, EPHA3, CHRNA6, C11orf42, RP5-934G17.6, HLCS, RP11-174O3.3, CTD-2561J22.3, ZNF781, ABHD17AP4, IGLV2-28, RP11-435I10.5, SHC3, AC098614.2, FAM106DP, MRPL37P1, TAS2R40,
H3C15, H3C14, H4C13, MSX1, ADAMTS18, RP11-350G24.2, H2AC7, C19orf44, GABARAPL3, KLF7, SUMO2P6, RP11-57A19.4, LILRA5, FTH1P11, SIGLEC18P, NRBF2P5, RPS3AP46, ADRB2, CSF2RA, RP11-685B14.3, RPS2P45, LLNLF-173C4.1, RP11-397P13.6, H2AC19, CDS2,
KB-1980E6.2, AAK1, KCNG3, GOLGA8UP, TMPPE, ZNF284, RP11-578F21.10, TMUB2, SNHG33, ARGFXP1, DACT3, SNX32, RP11-378J18.10, H2BC8, FAM110D, KCNMB4, PCDHGB8P, AC006077.4, GPR151, MIGA1, GXYLT2, ATP8A2P2, MAPKBP1, RP11-10L12.2, PMS2P2,
UTF1, AC008686.1, PLEKHJ1, PPIAL4G, TBR1, RP11-293B20.2, RPL3, BEST1, CTC-441N14.4, PEAK3, CTD-2062F14.2, CCNDBP1, RP11-60C6.5, PMEL, CELF4, OGFOD1P1, ZNF235, FOXB1, LIN37, CHCHD4P5, MTHFD2P1, SUZ12P1, TEDDM1, ICA1L, NOVA1
